# developmental and epileptic encephalopathy, 30

Organism: Homo sapiens
Source: GenCC gene-disease validity submissions

Genes (1):
- SIK1 (salt inducible kinase 1): strong (autosomal dominant, Labcorp Genetics (formerly Invitae)) PMID:25839329 PMID:26844205; definitive (autosomal dominant, G2P) PMID:25839329

Identifier: MONDO:0014595
